Organism: Homo sapiens
Source: ChEA3 tissue library, other lower GI
Content: genes co-expressed with the factor in samples of this tissue

Co-expressed genes (300):
EEIG2, ANO6, ATP11B, BACH1, PANK3, GAB1, APC, RPS6KA3, KITLG, CAMK2D, CAMK4, PLOD2, CCNG1, NECTIN3, SEC24A, CTNNB1, NEK7, TMOD2, AGFG1, PCNX1, MBNL3, DENND4C, ADD3, SEC23A, USP38,
FAT1, ERBIN, ANKMY2, RAB8B, DMXL2, PDE4D, PGAP1, CAB39, RMND5A, DSE, RAB3C, HECA, CDK17, ATE1, PLXDC2, BIVM-ERCC5, NCOA4, CDK6, VAPA, DENND5B, SOS2, TENM1, CASK, KLHL15, VPS35,
FCHSD2, ANK2, PDE1C, MPDZ, ZNF518B, RHOT1, ARL5A, BLTP3B, EML4, DMXL1, SNX18, MPP7, GNG12, EDIL3, ARHGAP12, CPD, CAND1, ATP2B1, LIFR, EIF4B, ARHGAP5, CD302, ATL2, SLMAP, VPS13A,
LRPPRC, SGMS1, RAP2A, RALGPS2, GNA13, RAPGEF2, UBR2, ADGRG6, BCL11B, RAVER2, LBR, LAMA4, GLCE, ATP7A, ARFGEF2, HTR7, PPP1R15B, N4BP2, AHR, ZNF189, SP1, LRRC8D, MYO1B, PAG1, ZDBF2,
FEM1B, PICALM, LTA4H, HYCC1, GNB4, RAB22A, MAN1A1, PDE3A, KIF5B, ACAP2, LIN7C, RELL1, ANKRD50, LPP, RBMS3, LCOR, CCDC68, CHRM3, DOP1A, CDK8, MB21D2, MCMBP, CBL, CYRIB, MACIR,
MAP2K4, MUSK, FOXN2, USP24, SPTBN1, TRAPPC8, CCND2, FAM135A, KCTD20, OPA1, PLCXD2, SETD3, TMEM38B, DMD, PLD1, PROX1, GLS, PGM2, DOCK10, ZNF106, TGFBR3, COPB1, RLF, SEMA6D, DYRK1A,
TMEM64, STX7, SNX2, B3GALT2, MAPK1, ATP8A1, KCNT2, BMP5, TMTC2, RNF169, BEND4, STK38L, MAGI3, ALS2, ARL5B, FOXJ3, DIP2B, EXOC2, SKIL, BMP2K, MAN2A1, TEK, LRCH1, KIF13A, SLC35D1,
SGCD, DPYD, ABCB10, ROCK2, AP5M1, ADGRL3, NT5C3A, BMPR1A, MBNL1, EFR3A, ERAP1, ZZZ3, GALNT1, SACK1B, LCORL, GPRIN3, RAPGEF5, PDK3, CCDC50, SMCHD1, CSDE1, SCYL2, STAG1, PELI2, REEP3,
CTNNA3, USP28, TP53BP2, PJA2, CPEB4, ICE1, SNX13, KIAA0408, STEAP2, PKIA, ESYT2, HIPK1, MYLK, NBAS, ZEB2, EGLN1, CNOT1, ITPRID2, CUL3, STOX2, PHLDB2, TM9SF2, BRWD3, TRAPPC11, EDEM3,
BMPR2, APAF1, RASSF3, SERINC1, NR2C2, SPAST, SEMA3C, TMEM131L, SUSD1, SESN1, CRKL, LPGAT1, SLC2A13, CCDC93, KLHL5, ITPR1, CDH19, SYDE2, ZC3H12C, AGO1, PALM2AKAP2, SPRED1, LNPEP, PCGF5, TBL1XR1,
SOX6, ADGRL2, ZBTB34, ARRDC4, IPMK, CD47, SETX, SCN7A, BLTP1, PTPRK, NCKAP1, TBC1D9, PPP6R3, PDE3B, SSX2IP, DUSP16, SHISA3, OTULIN, MCTP1, VTA1, BCL2L11, NPTN, LMBRD2, ATG2B, CLTC,
RAB3GAP2, NAB1, PDE5A, DCLK1, ZNF12, SELENOI, IGF2BP3, IL13RA1, TOPBP1, MED13, DACH1, UBE4A, FSTL1, SNX6, BNC2, USP12, YES1, TTC39B, RLIM, KLF3, COBLL1, GDI2, ARID2, DLC1, SH3BGRL2

Transcription factor: NR3C1 (nuclear receptor subfamily 3 group C member 1)
